Organism: Homo sapiens
Source: Harmonizome
Disease- or phenotype-causing gene mutations for heritable human diseases or phenotypes curated from biomedical publications

## dyschromatosis universalis hereditaria 3
Genes: ABCB6

## huntington disease-like 1
Genes: PRNP

## epstein syndrome
Genes: MYH9

## vesicoureteral reflux 4
Genes: VUR4

## erythremias, alpha-
Genes: HBA1

## triphalangeal thumb-polysyndactyly syndrome
Triphalangeal thumb-polysyndactyly syndrome (TPT-PS) is a hand-foot malformation characterized by triphalangeal thumbs and pre- and postaxial polydactyly, isolated syndactyly or complex polysyndactyly. (Orphanet Rare Disease Ontology, Orphanet_2950)
Genes: LMBR1

## down syndrome
A chromosomal disease that is characterized by flat-looking facial features and weak muscle tone (hypotonia) in infancy and is caused by trisomy of all or a critical portion of chromosome 21 and is associated with intellectual disability. (Human Disease Ontology, DOID_14250)
Genes: DCR

## {microvascular complications of diabetes 6}
Genes: SOD2

## retinitis pigmentosa 41
Genes: PROM1

## [dystransthyretinemic hyperthyroxinemia]
Genes: TTR

## myxoma, intracardiac
Genes: PRKAR1A

## retinitis pigmentosa 37
Genes: NR2E3

## histiocytosis-lymphadenopathy plus syndrome
Genes: SLC29A3

## huntington disease-like 2
Huntington disease-like 2 (HDL2) is a severe neurodegenerative disorder considered part of the neuroacanthocytosis syndromes (see this term) characterized by a triad of movement, psychiatric, and cognitive abnormalities. (Orphanet Rare Disease Ontology, Orphanet_98934)
Genes: JPH3

## conotruncal anomaly face syndrome
Genes: TBX1

## joubert syndrome 18
Genes: TCTN3

## muscle hypertrophy
The enlargement or overgrowth of all or part of an organ due to an increase in size (not length) of individual muscle fibers without cell division. In the case of skeletal muscle cells this happens due to the additional synthesis of sarcomeric proteins and assembly of myofibrils. (Gene Ontology, GO_0014734)
Genes: MSTN

## diarrhea 6
Genes: GUCY2C

## prieto syndrome
Genes: WNK3

## joubert syndrome 21
Genes: CSPP1

## alexander disease
A leukodystrophy that is characterized by the destruction of white matter and the formation of Rosenthal fibers consisting of abnormal clumps of protein that accumulate in astrocytes. (Human Disease Ontology, DOID_4252)
Genes: GFAP

## ?winchester syndrome
Genes: MMP14

## uv-sensitive syndrome 1
Genes: ERCC6

## polycythemia vera
Genes: JAK2

## ?nanophthalmos 4
Genes: TMEM98

## cyanosis, transient neonatal
Genes: HBG2

## adiponectin deficiency
Genes: ADIPOQ

## refsum disease
OMIM mapping confirmed by DO. [SN]. (Human Disease Ontology, DOID_10582)
Genes: PHYH

## porphyria, hepatoerythropoietic
Genes: UROD

## glanzmann thrombasthenia
OMIM mapping confirmed by DO. [LS]. (Human Disease Ontology, DOID_2219)
Genes: ITGA2B, ITGB3


Collection: OMIM Gene-Disease Associations
